mRNA CDS binding
Xenopus laevis, Gene Ontology annotations

Binding to an mRNA molecule coding sequence (CDS).

Identifier: GO:1990715
Synonyms: mRNA coding region binding; mRNA coding sequence binding
Parent terms: is a mRNA binding
Aspect: molecular function
Evidence codes: ISS sequence or structural similarity

Genes annotated directly (2):
- rbm24.S (RNA binding motif protein 24 S homeolog): enables, ISS
- rbm24.L (RNA binding motif protein 24 L homeolog): enables, ISS
